sodium:dicarboxylate symporter activity (GO:0017153)
Homo sapiens, miEAA, GO Annotations indirect mature

microRNAs (1):
- hsa-miR-124-3p
